Set: TRMU
Species: Homo sapiens
Database: Harmonizome dataset Pathway Commons Protein-Protein Interactions
Description: tRNA 5-methylaminomethyl-2-thiouridylate methyltransferase. This nuclear gene encodes a mitochondrial tRNA-modifying enzyme. The encoded protein catalyzes the 2-thiolation of uridine on the wobble positions of tRNA(Lys), tRNA(Glu), and tRNA(Gln), resulting in the formation of 5-taurinomethyl-2-thiouridine moieties. Mutations in this gene may cause transient infantile liver failure. Polymorphisms in this gene may also influence the severity of deafness caused by mitochondrial 12S ribosomal RNA mutations. Alternative splicing results in multiple transcript variants. [provided by RefSeq, Sep 2013] (NCBI Entrez Gene Database, 55687)
Link: http://www.ncbi.nlm.nih.gov/gene/55687
Set type: interacting protein
Association: protein-protein associations from low-throughput or high-throughput protein-protein interaction data
Measurement: association by data aggregation

Genes (1):
UBC
